Relations of Homo sapiens HOOK1 in MSigDB transcription factor motif sets, through Pathway Commons

HOOK1 has its expression controlled by ATF3; FOXO4; POU3F2; REPIN1; TCF12; TCF3; TEAD1; TFAP4.